Gene set: regulation of polarized epithelial cell differentiation (GO:0030860)
Species: Danio rerio
Database: FishEnrichr library GO Biological Process GeneRIF Predicted zscore
Set type: genes predicted for the term from their co-expression with genes already linked to it

Genes (83):
ackr3b, agt, ajuba, ak2, aldh1l1, apoa4b.1, asah2, barx1, bmp2a, boc, cd2ap, cd36, cdh2, cdo1, cdon, cldn15lb, col18a1a, creb3l2, cxadr, cyp3a65, dio1, dlc, dlx1a, dlx2a, dlx3b,
dlx5a, ephb4b, erbb2, erbb3b, f10, fabp1b.1, fabp2, fabp6, fgf10a, fgfr2, foxa2, fzd2, fzd7a, gamt, gpx4a, hamp, hapln1a, hes1, hoxd4a, hsd17b4, igf2b, igfbp1a, igfbp2a, ihha, inppl1a,
krt8, leg1.1, met, myo1b, naca, net1, pax9, pcdh18b, pgrmc1, plod1a, rbp4, rpl22, rpl36, rpl5a, rps19, satb2, sdc2, sec31a, shbg, slc16a7, slc34a2a, slco1d1, smad1, tbx2b, tfa,
tfap2a, tfr2, tm4sf4, tm4sf5, ush1c, wls, yap1, ybx1
